# nucleus organization (GO:0006997)

Organism: Mus musculus
Source: miEAA, GO Annotations indirect mature

microRNAs (37):
- mmu-miR-124-3p
- mmu-miR-125b-5p
- mmu-miR-1264-3p
- mmu-miR-129-5p
- mmu-miR-149-5p
- mmu-miR-181a-5p
- mmu-miR-1843a-5p
- mmu-miR-192-5p
- mmu-miR-1958
- mmu-miR-19b-3p
- mmu-miR-1b-5p
- mmu-miR-24-3p
- mmu-miR-26a-5p
- mmu-miR-297b-3p
- mmu-miR-3069-5p
- mmu-miR-30e-5p
- mmu-miR-329-3p
- mmu-miR-340-5p
- mmu-miR-362-3p
- mmu-miR-362-5p
- mmu-miR-466a-3p
- mmu-miR-466b-3p
- mmu-miR-466c-3p
- mmu-miR-466d-3p
- mmu-miR-466e-3p
- mmu-miR-466f-3p
- mmu-miR-466i-3p
- mmu-miR-466m-3p
- mmu-miR-466n-3p
- mmu-miR-466o-3p
- mmu-miR-466p-3p
- mmu-miR-467g
- mmu-miR-5134-5p
- mmu-miR-669f-3p
- mmu-miR-669m-3p
- mmu-miR-686
- mmu-miR-758-3p
